Organism: Mus musculus
Source: MSigDB 2026.2.Mm, GO biological process

Members (38):
- Star (steroidogenic acute regulatory protein)
- Trim63 (tripartite motif-containing 63)
- Tbx2 (T-box 2)
- Jak2 (Janus kinase 2)
- Aqp1 (aquaporin 1)
- Usp8 (ubiquitin specific peptidase 8)
- Errfi1 (ERBB receptor feedback inhibitor 1)
- Gdnf (glial cell line derived neurotrophic factor)
- Nr3c1 (nuclear receptor subfamily 3, group C, member 1)
- Agtr2 (angiotensin II receptor, type 2)
- Serpinf1 (serine (or cysteine) peptidase inhibitor, clade F, member 1)
- Pck2 (phosphoenolpyruvate carboxykinase 2 (mitochondrial))
- Bmp4 (bone morphogenetic protein 4)
- Cflar (CASP8 and FADD-like apoptosis regulator)
- Agtr1b (angiotensin II receptor, type 1b)
- Atp5f1a (ATP synthase F1 subunit alpha)
- Cpe (carboxypeptidase E)
- Agtr1a (angiotensin II receptor, type 1a)
- Hnrnpu (heterogeneous nuclear ribonucleoprotein U)
- Pck1 (phosphoenolpyruvate carboxykinase 1, cytosolic)
- Crh (corticotropin releasing hormone)
- Eif4ebp1 (eukaryotic translation initiation factor 4E binding protein 1)
- Ifnb1 (interferon beta 1, fibroblast)
- Mir21a (microRNA 21a)
- Casp9 (caspase 9)
- Rpl32 (ribosomal protein L32)
- Ass1 (argininosuccinate synthetase 1)
- Mir155 (microRNA 155)
- Eif4e (eukaryotic translation initiation factor 4E)
- Mstn (myostatin)
- Rps6kb1 (ribosomal protein S6 kinase B1)
- Ccl2 (C-C motif chemokine ligand 2)
- Tgfb1 (transforming growth factor, beta 1)
- Fbxo32 (F-box protein 32)
- Mettl21c (methyltransferase 21C, AARS1 lysine)
- Ddit4 (DNA-damage-inducible transcript 4)
- Smyd3 (SET and MYND domain containing 3)
- Foxo1 (forkhead box O1)

Gene list: GOBP_CELLULAR_RESPONSE_TO_DEXAMETHASONE_STIMULUS
cellular response to dexamethasone stimulus
Exact source: GO:0071549
